Organism: Homo sapiens
Source: Enrichr library Rummagene kinases
Set type: gene sets mined from supplementary tables of open-access papers
Resource: https://rummagene.com/

Genes (24):
CA6, CD79B, CDC25A, CFI, CLRN1, GNG2, GNG4, KRTAP2-1, KRTAP2-2, KRTAP2-3, KRTAP2-4, MBNL1, PIK3IP1, POSTN, PTGIR, PTPRM, PTPRS, RBM15, RTN4IP1, SCRN3, TRIB3, USP25, XRN1, ZMAT3

Gene set: PMC3470785-NIHMS377161-supplement-14.pdf-539-TNK2 TNK2
Study: PMC3470785
